Organism: Homo sapiens
Source: miEAA, NPInter mature

microRNAs (7):
- hsa-miR-29a-5p
- hsa-miR-218-1-3p
- hsa-miR-615-3p
- hsa-miR-31-3p
- hsa-miR-877-3p
- hsa-miR-758-3p
- hsa-miR-29b-2-5p

microRNA set: SSH1
